# ripk2

Organism: Homo sapiens
Source: Harmonizome dataset GeneRIF Biological Term Annotations
Set type: biological term
Association: gene-biological term associations from literature-supported statements describing functions of genes
Measurement: association by literature curation

receptor-interacting serine-threonine kinase 2. This gene encodes a member of the receptor-interacting protein (RIP) family of serine/threonine protein kinases. The encoded protein contains a C-terminal caspase activation and recruitment domain (CARD), and is a component of signaling complexes in both the innate and adaptive immune pathways. It is a potent activator of NF-kappaB and inducer of apoptosis in response to various stimuli. [provided by RefSeq, Jul 2008] (NCBI Entrez Gene Database, 8767)

Genes (8):
IL6, LRRK2, RIPK2, IL4, IL10, RIPK1, NOD2, CD180
